Organism: Mus musculus
Source: MSigDB 2026.2.Mm, GO biological process

Members (25):
Adcy10, Akt1, Atf4, Cpe, Ctnnb1, Daxx, Fbxo7, Fbxw7, Fgf2, Fzd1, Hif1a, Il10, Map3k5, Mcl1, Mmp2, Nono, Park7, Parp1, Pink1, Prkn, Prnp, Prodh, Pycr1, Trem2, Wnt1

Gene list: GOBP_NEURON_INTRINSIC_APOPTOTIC_SIGNALING_PATHWAY_IN_RESPONSE_TO_OXIDATIVE_STRESS
neuron intrinsic apoptotic signaling pathway in response to oxidative stress
Exact source: GO:0036480
